Organism: Homo sapiens
Source: Harmonizome dataset ENCODE Histone Modification Site Profiles (part 1 of 2)
Set type: histone modification site profile
Association: gene-histone modification site profile associations by modification of histone near gene in cell line
Measurement: histone DNA-binding by ChIP-seq

Genes (4663):
AAAS, AACS, AADAT, AAMP, AARS2, AARSD1, ABCA11P, ABCA15P, ABCA5, ABCB8, ABCB9, ABCC10, ABCC5, ABCE1, ABCF2, ABHD11, ABHD14A, ABHD14A-ACY1, ABHD14B, ABHD15, ABHD18, ABHD3, ABHD4, ABHD6, ABITRAM,
ABRACL, ABRAXAS1, ABRAXAS2, ABT1, ABTB2, ACAA1, ACAD10, ACAD8, ACADS, ACAP3, ACCS, ACD, ACKR4, ACOT13, ACOT2, ACOT7, ACOT8, ACOX3, ACP2, ACP7, ACSF2, ACSL1, ACSS1, ACTG1, ACTL10,
ACTN3, ACTR10, ACTR3B, ACTR5, ACTR6, ACTR8, ACY1, ACYP1, ADA, ADAM15, ADAM19, ADAMTS10, ADAMTS13, ADAMTS14, ADAMTS4, ADAMTS7, ADAMTSL4, ADAT1, ADAT2, ADAT3, ADCK2, ADCK5, ADCY4, ADD3, ADGRA3,
ADHFE1, ADI1, ADIRF, ADO, ADPRM, ADRA1D, ADSL, AFAP1L1, AFG1L, AFMID, AGAP11, AGBL3, AGFG2, AGGF1, AGK, AGO1, AGPAT1, AGTRAP, AHCYL2, AHI1, AHI1-DT, AHNAK2, AHSA1, AIFM1, AIP,
AK1, AK9, AKAP7, AKAP8, AKIP1, AKR1A1, AKR1C1, AKR1E2, AKR7A2, AKT1S1, AKTIP, ALAD, ALAS1, ALDH16A1, ALDH1A3, ALDH1B1, ALDH3A2, ALDH6A1, ALDH7A1, ALDOA, ALG1, ALG10B, ALG11, ALG12, ALG14,
ALG2, ALG3, ALG8, ALG9, ALKBH1, ALKBH2, ALKBH3, ALKBH4, ALKBH6, ALKBH8, ALMS1, ALYREF, AMACR, AMBRA1, AMDHD2, AMMECR1L, AMZ2, ANAPC1, ANAPC10, ANAPC16, ANAPC2, ANG, ANGPT1, ANGPTL2, ANGPTL3,
ANGPTL4, ANKH, ANKLE2, ANKMY1, ANKRA2, ANKRD24, ANKRD26, ANKRD29, ANKRD30BL, ANKRD34A, ANKRD36, ANKRD36B, ANKRD36BP1, ANKRD37, ANKRD39, ANKRD42, ANKRD49, ANKRD54, ANKRD9, ANKS6, ANKZF1, ANTKMT, ANXA1, AOC2, AOPEP,
AP1AR, AP1S1, AP3D1, AP4B1, AP4E1, AP5S1, APBA1, APBA3, APBB1IP, APBB3, APEH, APEX1, APEX2, APH1A, APH1B, APLF, APMAP, APOBEC3C, APOBEC3D, APOBEC3F, APOBEC3G, APOL1, APOL6, APOO, APRT,
ARAF, ARAP3, ARF5, ARFGAP1, ARFIP2, ARGFXP2, ARHGAP1, ARHGAP19, ARHGAP19-SLIT1, ARHGAP33, ARHGAP35, ARHGAP4, ARHGAP42, ARHGAP6, ARHGEF1, ARHGEF18, ARHGEF28, ARHGEF3, ARHGEF39, ARID3B, ARL10, ARL15, ARL16, ARL2, ARL2-SNX15,
ARL2BP, ARL4A, ARL4D, ARL6, ARL6IP4, ARMC1, ARMC10, ARMC2, ARMC5, ARMC7, ARMCX1, ARMCX2, ARMCX4, ARMCX6, ARMH1, ARPC4, ARPC4-TTLL3, ARPC5, ARPIN, ARPIN-AP3S2, ARRB1, ARRDC2, ARRDC4, ARSA, ARSI,
ARV1, ASAP3, ASB16-AS1, ASB8, ASCC1, ASCC2, ASF1B, ASH2L, ASL, ASMT, ASNSD1, ASPHD1, ASPSCR1, ATAD3A, ATAD3B, ATAD5, ATE1, ATF6B, ATG10, ATG13, ATG16L2, ATG2A, ATG2B, ATG4A, ATG4C,
ATG4D, ATG9A, ATMIN, ATOSA, ATOSB, ATP10D, ATP11A, ATP13A1, ATP13A2, ATP1A1-AS1, ATP23, ATP5F1A, ATP5F1D, ATP5IF1, ATP5MC1, ATP5MC2, ATP5ME, ATP5MJ, ATP5MK, ATP5PB, ATP5PD, ATP5PO, ATP6AP1, ATP6V0A1, ATP6V0A2,
ATP6V0E2, ATP6V1F, ATP6V1G2, ATP7A, ATP8B2, ATP9A, ATPAF1, ATRAID, ATRIP, ATRN, ATXN1L, ATXN7L2, ATXN7L3, AUNIP, AUP1, AURKAIP1, AVEN, B3GAT3, B3GNT9, B4GALT2, B4GALT3, B4GALT4, B4GALT6, B4GALT7, B9D2,
BABAM1, BABAM2, BACE1, BAD, BAG1, BAG5, BAHCC1, BAK1, BAMBI, BANF1, BAP1, BAX, BBC3, BBLN, BBOF1, BBS1, BBS10, BBS12, BBS5, BBS7, BBS9, BCAS2, BCAS3, BCAS4, BCAT2,
BCCIP, BCDIN3D, BCKDHA, BCKDHB, BCKDK, BCL2, BCL2L12, BCL2L13, BCL7C, BCORL1, BCS1L, BDH2, BDKRB1, BDKRB2, BDNF-AS, BECN1, BEND3, BET1L, BEX3, BEX4, BHLHE41, BICRAL, BIRC5, BIVM-ERCC5, BLM,
BLMH, BLOC1S1, BLOC1S1-RDH5, BLOC1S3, BLOC1S4, BLOC1S5, BLOC1S5-TXNDC5, BLTP2, BLTP3A, BLVRB, BLZF1, BMS1, BMS1P4, BNIP1, BOLA1, BOLA3, BOLA3-DT, BORCS5, BORCS6, BORCS7, BORCS7-ASMT, BORCS8, BORCS8-MEF2B, BPHL, BPNT1,
BRAP, BRAT1, BRCA1, BRD3OS, BRF2, BRI3BP, BRIP1, BRIX1, BRME1, BRMS1, BRMS1L, BRPF3, BRWD1, BRWD1-AS1, BSCL2, BSDC1, BTBD6, BTD, BTF3L4, BTG2, BTN2A2, BTN3A2, BTN3A3, BUD13, BUD23,
BUD31, BYSL, C11orf24, C11ORF48, C12orf43, C12orf56, C12orf57, C14orf93, C16orf86, C18ORF21, C18orf32, C18orf54, C19orf12, C19orf25, C19orf44, C19orf47, C19orf48P, C19orf53, C1GALT1C1, C1orf122, C1orf159, C1orf50, C1orf56, C1orf74, C1QBP,
C1R, C1RL, C1RL-AS1, C1S, C20orf144, C20orf96, C21orf91, C22orf23, C2CD2L, C2orf42, C2orf68, C2orf76, C3orf18, C4orf46, C5orf22, C5orf34, C6orf120, C6orf132, C6orf52, C7orf25, C8orf33, C8orf48, C9orf40, C9orf43, C9orf78,
CA12, CA5B, CABLES2, CABYR, CACNB3, CACTIN, CACTIN-AS1, CAD, CAGE1, CALCOCO1, CALHM5, CALR3, CAMK1, CAMTA2, CAP2, CAPN10, CAPNS1, CARD10, CARD8, CARD8-AS1, CASC3, CASD1, CASKIN2, CASP9, CASS4,
CASTOR3P, CBARP, CBFA2T2, CBLN3, CBR1, CBR3, CBR4, CBX3, CBX6, CBY1, CBY3, CC2D1A, CC2D1B, CC2D2B, CCAR1, CCAR2, CCDC102A, CCDC107, CCDC121, CCDC122, CCDC124, CCDC134, CCDC138, CCDC142, CCDC15,
CCDC159, CCDC163, CCDC167, CCDC174, CCDC22, CCDC25, CCDC28A, CCDC28B, CCDC32, CCDC43, CCDC51, CCDC59, CCDC61, CCDC66, CCDC7, CCDC71, CCDC8, CCDC83, CCDC87, CCDC97, CCL2, CCN2, CCN5, CCNDBP1, CCNE2,
CCNG1, CCNG2, CCNJ, CCNK, CCNL2, CCNQ, CCP110, CCPG1, CCR10, CCS, CCSAP, CCT6A, CCT6A2P, CCT6A3P, CCT6B, CCZ1, CCZ1B, CD248, CD274, CD302, CD320, CD55, CD68, CDAN1, CDC123,
CDC14A, CDC16, CDC23, CDC25C, CDC26, CDC40, CDC42SE1, CDC6, CDCA2, CDCA3, CDCA7, CDCA8, CDIPT, CDK10, CDK11A, CDK11B, CDK20, CDK2AP1, CDK2AP2, CDK4, CDK5, CDK5RAP1, CDK5RAP3, CDKAL1, CDKL3,
CDKN2AIP, CDPF1, CDT1, CECR7, CENATAC, CENPH, CENPK, CENPM, CENPQ, CENPS, CENPS-CORT, CEP104, CEP120, CEP131, CEP135, CEP162, CEP19, CEP250, CEP41, CEP57, CEP70, CEP72, CEP76, CEP78, CEP83,
CEP95, CEP97, CERCAM, CES2, CETN2, CETN3, CETN4P, CFAP119, CFAP210, CFAP298, CFAP299, CFAP300, CFAP36, CFAP52, CFAP57, CFAP61, CFAP69, CFLAR-AS1, CHAC2, CHAF1B, CHCHD1, CHCHD2, CHCHD5, CHCHD7, CHD3,
CHEK2, CHFR, CHKA, CHKB, CHKB-CPT1B, CHLSN, CHML, CHMP1A, CHMP2A, CHMP4A, CHMP5, CHMP6, CHPF, CHST10, CHST12, CHST14, CHTF18, CHUK, CIAO2B, CIAO3, CIAPIN1, CIART, CIB1, CIBAR1, CIBAR1-DT,
CIDECP1, CIMIP6, CIP2A, CISD1, CISD3, CISH, CITED2, CKAP2L, CKB, CLBA1, CLCN2, CLCN6, CLDN4, CLEC11A, CLEC16A, CLEC2A, CLEC3B, CLHC1, CLIP3, CLK2, CLN3, CLP1, CLPB, CLPP, CLPTM1L,
CLU, CMTM7, CMTR2, CNNM3, CNNM4, CNOT10, CNP, CNPPD1, CNPY2, CNPY4, CNTD1, CNTNAP1, CNTRL, CNTROB, COA3, COA4, COA5, COA6, COA7, COA8, COASY, COBLL1, COG1, COG5, COG6,
COG7, COL12A1, COL14A1, COL16A1, COL4A5, COL4A6, COL6A1, COL7A1, COLGALT1, COMMD1, COMMD10, COMMD2, COMMD3, COMMD3-BMI1, COMMD4, COMMD7, COMMD8, COMMD9, COPG1, COPS7A, COPS9, COPZ2, COQ2, COQ4, COQ5,
COQ6, COQ7, COQ9, CORO1B, COX11, COX14, COX15, COX17, COX5B, COX6A1, COX6B1, COX7A1, COX7B, COX7C, CPNE2, CPNE3, CPOX, CPPED1, CPQ, CPS1, CPSF2, CPSF4, CPTP, CPZ, CRABP2,
CRADD, CREBL2, CRELD1, CRELD2, CRIP1, CRIP2, CRIPT, CROCCP3, CROT, CRPPA, CRTC1, CRYAB, CRYL1, CRYZ, CSAD, CSKMT, CSRP2, CST3, CSTB, CSTF2, CSTPP1, CTBP1, CTBP1-DT, CTC1, CTDSP1,
CTNNBIP1, CTNS, CTPS2, CTR9, CTSA, CTTN, CTU1, CUEDC2, CUL9, CUTC, CUX1, CWF19L1, CWF19L2, CXCL1, CXCL2, CXCL3, CXorf58, CXXC1, CYB561A3, CYB561D1, CYB561D2, CYB5A, CYB5D1, CYB5R1, CYB5R5,
CYBC1, CYC1, CYCS, CYP26B1, CYP39A1, CYP4V2, CYTH2, CZIB, D2HGDH, DACT3, DALRD3, DANCR, DAPK2, DARS1, DAZAP2, DBF4B, DBI, DBIL5P, DBR1, DBT, DCAF1, DCAF11, DCAF12, DCAF13, DCAF15,
DCDC1, DCLRE1A, DCLRE1B, DCPS, DCTN2, DCTN3, DCTN5, DCTN6, DCTPP1, DCXR, DDA1, DDHD2, DDI2, DDIT4, DDIT4L, DDRGK1, DDX11, DDX18, DDX19A, DDX19B, DDX23, DDX27, DDX28, DDX41, DDX5,
DDX51, DDX52, DDX54, DDX59, DDX60L, DECR1, DECR2, DEF8, DELE1, DENND10, DENND10P1, DENND2B, DENND2C, DENND4B, DENND6B, DEPDC5, DEPP1, DESI1, DEXI, DFFB, DGAT1, DGCR6L, DGKA, DGKD, DGKE,
DGKQ, DHCR7, DHDDS, DHODH, DHPS, DHRS1, DHRS13, DHRS4, DHRS4-AS1, DHRS7B, DHTKD1, DHX30, DHX34, DHX37, DHX38, DHX40, DHX57, DIMT1, DIP2B, DIS3L, DIXDC1, DKK1, DLAT, DMAC1, DMAC2,
DMAC2L, DMAP1, DMC1, DMPK, DNA2, DNAAF5, DNAH3, DNAI7, DNAJB11, DNAJB2, DNAJB5, DNAJB9, DNAJC10, DNAJC11, DNAJC14, DNAJC16, DNAJC2, DNAJC24, DNAJC27, DNAJC27-AS1, DNAJC30, DNAJC4, DNAJC6, DNAJC8, DNAJC9,
DNAJC9-AS1, DNAL1, DNAL4, DNASE1L1, DNLZ, DNMT3B, DNPEP, DNPH1, DNTTIP1, DOHH, DOLK, DOLPP1, DOP1A, DOP1B, DPAGT1, DPCD, DPH1, DPH2, DPH3, DPH5, DPH6, DPM3, DPP3, DPP7, DPP9,
DPRXP4, DPY19L2P3, DPY19L3, DPY30, DRC10, DRC4, DRG2, DROSHA, DSCC1, DSN1, DTD1, DTD2, DTL, DTNBP1, DTX3L, DTYMK, DUS1L, DUS2, DUS3L, DUS4L, DUSP11, DUSP12, DUSP28, DUT, DXO,
DYNC2I1, DYNC2I2, DYNC2LI1, DYNLT2, DYNLT2B, DYNLT3, DYRK1B, DYRK3, DZANK1, DZIP3, E2F2, E2F4, E2F8, EAF2, EAPP, EARS2, EBNA1BP2, EBP, EBPL, ECE2, ECH1, ECHDC3, ECHS1, ECI1, ECSIT,
ECT2, EDEM2, EDF1, EDN1, EDRF1, EEF1A1, EEF1AKMT1, EEF1AKMT2, EEF1AKMT3, EEF1DP3, EEPD1, EFCAB14, EFCAB6, EFCAB7, EFHC1, EFL1, EGR1, EHD3, EI24, EID1, EID2, EID2B, EIF1, EIF1AD, EIF1AX,
EIF1B, EIF2AK1, EIF2B1, EIF2B2, EIF2B3, EIF2B4, EIF2B5, EIF2D, EIF2S3, EIF3D, EIF3G, EIF3I, EIF3K, EIF4A3, EIF4EBP1, EIF6, ELAC1, ELAC2, ELF4, ELK1, ELMOD2, ELMOD3, ELN, ELOF1, ELOVL4,
ELP1, ELP2, ELP6, EMC1, EMC10, EMC3, EMC6, EME1, EMG1, EMILIN1, EML3, EMP3, ENDOD1, ENDOG, ENDOV, ENGASE, ENKD1, ENKUR, ENO2, ENOX2, ENSA, ENTPD3-AS1, ENTPD5, ENTR1, ENTREP3,
EOLA1, EOLA2, EPB41L4A-AS1, EPB41L5, EPHA4, EPHB1, EPHB4, EPM2A, EPM2AIP1, EPSTI1, ERAL1, ERAP1, ERCC1, ERCC2, ERCC3, ERCC4, ERGIC3, ERH, ERI1, ERI2, ERLIN2, ERMAP, ERMARD, ERN1, ERV3-1,
ERVK13-1, ESCO1, ESCO2, ESF1, ESM1, ESPL1, ESR2, ESRRA, ESS2, ETF1, ETFB, ETFDH, ETFRF1, ETHE1, EVI5L, EXD3, EXO1, EXO5, EXOC7, EXOC8, EXOG, EXOSC10, EXOSC3, EXOSC5, EXOSC6,
EXOSC8, EXT2, F10, F2RL2, FAABTP, FAAP100, FAAP20, FABP3, FABP5, FADS1, FAH, FAHD1, FAHD2A, FAIM, FAM111A, FAM111B, FAM135A, FAM161B, FAM174A, FAM185A, FAM193A, FAM216A, FAM218A, FAM219B, FAM220A,
FAM221B, FAM222B, FAM229B, FAM32A, FAM3A, FAM43A, FAM50A, FAM76A, FAM76B, FAM86HP, FAM89B, FANCA, FANCD2, FANCE, FANCF, FANCI, FANCM, FANK1, FARSA, FASN, FASTK, FASTKD1, FAU, FBLIM1, FBRS,
FBXL12, FBXL13, FBXL18, FBXL19, FBXL19-AS1, FBXL2, FBXL20, FBXL6, FBXL8, FBXL9P, FBXO17, FBXO21, FBXO3, FBXO4, FBXO43, FBXO48, FCHSD1, FDFT1, FDX2, FDXR, FECH, FERMT3, FERRY3, FES, FEZ1,
FGGY, FHIP2B, FIBIN, FIBP, FICD, FIG4, FIGNL1, FIRRM, FIS1, FITM2, FIZ1, FJX1, FKBP10, FKBP11, FKBP1AP1, FKBP3, FKBP8, FKTN, FLJ21408, FLJ30679, FLJ37035, FLOT2, FLRT3, FLVCR1, FLVCR1-DT,
FLYWCH1, FLYWCH2, FN3KRP, FNBP1L, FNTB, FOS, FOXC1, FOXD2, FOXL2, FOXL2NB, FOXM1, FOXN3, FOXP2, FOXP4, FOXRED2, FPGT, FPGT-TNNI3K, FRA10AC1, FRAS1, FRG1BP, FRS3, FSAF1, FSBP, FSTL3, FTH1,
FTL, FTSJ1, FUBP1, FUNDC1, FXN, FXYD5, FYCO1, FZD4, G6PC3, GAA, GABARAPL1, GABARAPL2, GABPB2, GADD45B, GALC, GALNS, GALNT11, GALNT15, GALNT4, GALT, GANAB, GARIN5A, GARRE1, GAS2L1, GAS5,
GATAD1, GATB, GATC, GATD3, GBA1LP, GBP3, GCAT, GCC2, GCDH, GCLC, GCNA, GCNT4, GCSH, GDAP2, GDE1, GDF11, GDF15, GDF5, GEMIN2, GEMIN4, GEMIN5, GEMIN6, GEN1, GET1, GET3,
GFER, GFM1, GFOD1, GFPT2, GFUS, GGA3, GGCT, GGH, GGN, GGT7, GHITM, GIGYF1, GIN1, GINM1, GINS2, GINS3, GINS4, GIPC1, GK, GK5, GLA, GLB1L, GLCE, GLE1, GLI4,
GLIS2, GLMN, GLMP, GLT8D2, GLUD1, GLYCTK, GM2A, GMDS, GMEB1, GMEB2, GMIP, GMPPA, GNAQ, GNAS-AS1, GNG3, GNL3, GNPAT, GNPDA1, GNPTAB, GNPTG, GNRH1, GNRHR2, GNS, GOLGA1, GOLGA2,
GOLGA3, GOLPH3L, GOLT1B, GON7, GOSR1, GOT1, GPAA1, GPAM, GPAT3, GPATCH1, GPATCH3, GPATCH4, GPC6, GPER1, GPHRA, GPKOW, GPN1, GPN2, GPN3, GPR108, GPR135, GPR137, GPR157, GPR161, GPR3,
GPR75, GPR75-ASB3, GPRASP1, GPRASP2, GPRASP3, GPRC5A, GPS1, GPX7, GRAMD1B, GREB1L, GRIA1, GRIPAP1, GRK2, GRK6, GRN, GRWD1, GSDME, GSE1, GSG1, GSK3A, GSPT2, GSS, GSTA4, GSTCD, GSTK1,
GSTM2, GSTO2, GSTP1, GSTZ1, GTF2E1, GTF2F1, GTF2H2C, GTF2H2C_2, GTF2H3, GTF3C1, GTF3C3, GTF3C6, GTPBP8, GUF1, GULP1, GUSB, GUSBP11, GXYLT2, GYS1, H1-0, H1-10, H1-10-AS1, H1-4, H2AC12, H2AC15,
H2AC25, H2AC7, H2AJ, H2AX, H2BC12, H2BC17, H2BC21, H2BC26, H2BC5, H2BC7, H2BC9, H3-3B, H3C10, H3C4, H3C7, H3C8, H4C11, H4C12, H4C16, H4C5, H4C8, H4C9, H6PD, HACD1, HACD4,
HACL1, HACL2, HAGH, HAND2, HARBI1, HARS1, HARS2, HASPIN, HAUS1, HAUS2, HAUS4, HAUS7, HAX1, HBEGF, HCCS, HCFC1R1, HCFC2, HCG11, HCG25, HCST, HDAC10, HDAC8, HDDC2, HDDC3, HDGFL2,
HDLBP, HEBP1, HEBP2, HECTD2, HECTD3, HECW2, HELQ, HELZ2, HEMK1, HEMK2, HERC2, HEXIM1, HGS, HIBADH, HIBCH, HIF1AN, HIGD2A, HIKESHI, HINFP, HINT2, HIRIP3, HLA-E, HLA-H, HLA-L, HMBS,
HMCES, HMCN1, HMG20B, HMGB1, HMGB2, HMGCL, HMMR, HMOX2, HMSD, HNMT, HNRNPA1L2, HNRNPA2B1, HNRNPH2, HNRNPK, HNRNPUL1, HNRNPUL2, HNRNPUL2-BSCL2, HOMER1, HOMER3, HOMEZ, HOXA6, HOXB4, HPF1, HPRT1, HPS1,
HRAS, HROB, HSBP1L1, HSCB, HSD11B1L, HSD17B10, HSD17B4, HSD3B7, HSD52, HSPA13, HSPA1L, HSPA2, HSPA4L, HSPB1, HSPB2, HSPB2-C11orf52, HSPB3, HSPB6, HSPB7, HSPB8, HSPBAP1, HTATIP2, HTATSF1, HTR2B, HTR7P1,
HTRA2, HUS1, HUS1B, HYAL3, HYI, HYOU1, IARS2, IBA57, ICMT, ID1, ID2, ID3, ID4, IDH1, IDH3A, IDH3B, IDH3G, IDNK, IDS, IDUA, IER5L, IFI27L2, IFI35, IFIT5, IFITM1,
IFITM2, IFITM3, IFRD2, IFT122, IFT140, IFT172, IFT20, IFT22, IFT27, IFT38, IFT52, IFT56, IFT57, IFT70B, IFT81, IFT88, IFTAP, IGBP1, IGFBP3, IGFBP4, IGFBP6, IGHMBP2, IGIP, IHO1, IK,
IKBKE, IL10RB, IL11RA, IL12A, IL13RA2, IL17RC, IL17RE, IL21R, ILF2, IMP4, IMPA1, IMPACT, IMPDH1, ING1, ING2, ING4, ING5, INKA1, INO80B, INO80B-WBP1, INO80C, INO80E, INPP5B, INPP5E, INPP5K,
INSR, INTS1, INTS10, INTS11, INTS12, INTS15, INTS2, INTS3, INTS4, INTS5, INTS7, INTS8, INTU, IPMK, IPO13, IPO4, IQCB1, IQCC, IQCE, IQCK, IRAG1, IRAK1BP1, IRAK2, IRF2BP1, IRF2BPL,
IRF3, IRF9, IRGQ, IRX5, ISG20L2, ISLR, ISOC2, ISY1, ISY1-RAB43, ITFG2, ITGB3BP, ITGB8, ITPA, ITPK1, ITPR2, ITSN2, IVD, JAGN1, JMJD7, JMJD7-PLA2G4B, JMJD8, JMY, JOSD2, JPH2, JRK,
JTB, JUN, JUNB, JUND, KARS1, KAT14, KAT5, KAT8, KATNB1, KATNIP, KAZALD1, KAZN, KBTBD7, KCNAB2, KCNC4, KCNE4, KCNJ13, KCNQ5, KCNS3, KCTD11, KCTD13, KCTD18, KCTD2, KCTD21, KCTD4,
KCTD5, KDELR1, KDELR3, KDM1B, KDM2B, KDM6B, KDM8, KDSR, KGD4, KHDC1, KHNYN, KIAA0513, KIAA0586, KIAA0753, KIAA1549, KIAA1586, KIAA1614, KIAA1958, KIAA2013, KICS2, KIF16B, KIF18A, KIF23, KIF27, KIF3A,
KIF3B, KIF7, KIZ, KLC2, KLF10, KLF11, KLF2, KLHDC1, KLHDC3, KLHDC4, KLHDC8B, KLHL12, KLHL24, KLHL26, KLHL27, KLHL28, KLHL36, KMT5C, KPNA4, KPNB1, KRABD3, KRABD4, KRI1, KRT10-AS1, KRTCAP2,
KSR1, L1CAM, L2HGDH, L3MBTL2, LACC1, LAMB1, LAMTOR2, LAMTOR4, LAMTOR5, LANCL1, LAP3, LAPTM4B, LARGE1, LARP7, LARS1, LARS2, LAS1L, LBX2, LCA5, LCMT2, LDAF1, LDAH, LDB2, LDLRAD3, LDLRAP1,
LDOC1, LEKR1, LENG1, LENG9, LEPROTL1, LETM2, LETMD1, LGALS1, LGALS3BP, LGALS8-AS1, LIAS, LIAT1, LIF, LIG1, LIG3, LIMA1, LIMK1, LIN37, LIN52, LIN7C, LIN9, LINC00273, LINC00339, LINC00467, LINC00526,
LINC00685, LINC02693, LIPA, LIPT1, LLPH, LMAN2L, LMBR1, LMBRD1, LNX2, LOC100128398, LOC100129148, LOC100130872, LOC100130950, LOC100131496, LOC100133091, LOC100134868, LOC100268168, LOC100288069, LOC100288181, LOC100288637, LOC100289561, LOC100294362, LOC100379224, LOC100499489, LOC100505549,
LOC100505622, LOC100506023, LOC100506083, LOC100506314, LOC100506368, LOC100506469, LOC100506713, LOC100506801, LOC100506844, LOC100507250, LOC100507373, LOC100507462, LOC100507557, LOC100507564, LOC100630918, LOC100630923, LOC100652768, LOC113230, LOC148413, LOC150776, LOC220729, LOC257396, LOC284009, LOC285074, LOC339874,
LOC344967, LOC389247, LOC439994, LOC440434, LOC441242, LOC554206, LOC642236, LOC642361, LOC645166, LOC645513, LOC646471, LOC646762, LOC652276, LOC653513, LOC727710, LOC728743, LOC728752, LOC729506, LOC729603, LOC730101, LOC730668, LOC81691, LOC91450, LOC93622, LOH12CR2,
LOXL3, LPAR6, LPCAT3, LPCAT4, LPIN3, LRBA, LRFN3, LRFN4, LRP4, LRPAP1, LRR1, LRRC14, LRRC2, LRRC24, LRRC28, LRRC34, LRRC37B, LRRC4, LRRC41, LRRC42, LRRC45, LRRC46, LRRC57, LRRIQ3, LRRN4CL,
LRSAM1, LRWD1, LSM10, LSM11, LSM3, LSMEM1, LTA4H, LTBP3, LTBR, LTO1, LURAP1, LY6E, LY6E-DT, LY6K, LY6S-AS1, LY96, LYPLA2, LYPLAL1, LYRM2, LYRM7, LYSET, LYSMD1, LYSMD4, LZIC, LZTR1,
MAB21L1, MACF1, MACROD1, MAD1L1, MAD2L1, MAF1, MAGEF1, MAGEH1, MAGOH, MAGOHB, MAIP1, MAK16, MAML1, MAN1B1, MAN2B1, MAN2B2, MAN2C1, MAP1S, MAP2K2, MAP2K5, MAP2K7, MAP3K10, MAP3K11, MAP3K13, MAP4K1,
MAP4K2, MAP7D1, MAPDA, MAPK12, MAPK3, MAPK8, MAPK8IP3, MAPKAPK3, MARCHF8, MARF1, MARS1, MAT2A, MATCAP1, MAU2, MAZ, MBD4, MBD5, MBLAC1, MBOAT7, MBTD1, MBTPS2, MC1R, MCAT, MCCC1, MCCC2,
MCEE, MCM10, MCM2, MCM3, MCM3AP, MCM5, MCM6, MCM8, MCM9, MCMBP, MCOLN1, MCRIP1, MCRIP2, MCRS1, MDH1, MDH2, MDP1, ME1, ME3, MEA1, MEAF6, MED1, MED12, MED16, MED18,
MED19, MED20, MED23, MED24, MED25, MED29, MED30, MEGF8, MEN1, MESTIT1, METAP1D, METRN, METTL1, METTL15, METTL17, METTL18, METTL21A, METTL25, METTL25B, METTL26, METTL27, METTL2A, METTL2B, MEX3B, MFAP2,
MFAP4, MFAP5, MFF, MFGE8, MFSD12, MFSD8, MGAT4B, MGAT5, MGC72080, MGMT, MGRN1, MGST1, MIB2, MICAL1, MICAL2, MICAL3, MICOS13, MICU2, MICU3, MIDN, MIEF2, MIEN1, MIER3, MIF, MIGA1,
MIGA2, MIIP, MINDY1, MINDY4, MIPEP, MIPOL1, MIR1-2, MIR106B, MIR10A, MIR1225, MIR1234, MIR1236, MIR1248, MIR125A, MIR1277, MIR1291, MIR1292, MIR1301, MIR1307, MIR130A, MIR130B, MIR1343, MIR149, MIR152, MIR1539,
MIR155, MIR17, MIR185, MIR18A, MIR1908, MIR190A, MIR191, MIR1915, MIR1915HG, MIR195, MIR199A1, MIR199B, MIR19A, MIR19B1, MIR20A, MIR21, MIR22, MIR2276, MIR26B, MIR301B, MIR30C2, MIR3130-1, MIR3130-2, MIR3136, MIR3146,
MIR3154, MIR3155A, MIR3155B, MIR3177, MIR3180-3, MIR3180-4, MIR3188, MIR3189, MIR3190, MIR3191, MIR3192, MIR3193, MIR3200, MIR320A, MIR330, MIR335, MIR339, MIR3609, MIR3648-1, MIR3655, MIR3656, MIR3679, MIR3687-1, MIR3714, MIR374A,
MIR3925, MIR3944, MIR3973, MIR424, MIR425, MIR4257, MIR4269, MIR4273, MIR4284, MIR4323, MIR4449, MIR4451, MIR4458, MIR4461, MIR4482, MIR4513, MIR4516, MIR4519, MIR4521, MIR4530, MIR4536-1, MIR4646, MIR4657, MIR4658, MIR4667,
MIR4691, MIR4700, MIR4707, MIR4741, MIR4745, MIR4749, MIR4754, MIR4768, MIR4774, MIR4796, MIR484, MIR497, MIR497HG, MIR545, MIR548AD, MIR548AI, MIR548J, MIR550A1, MIR550A2, MIR550A3, MIR550B1, MIR550B2, MIR564, MIR570, MIR589,
MIR604, MIR605, MIR618, MIR626, MIR629, MIR637, MIR639, MIR644A, MIR658, MIR663A, MIR663B, MIR7-1, MIR744, MIR762, MIR92A1, MIR92B, MIR937, MIR938, MIR99AHG, MIR99B, MIRLET7A1, MIRLET7E, MIRLET7F1, MIRLET7G, MIS18A,
MITD1, MIX23, MKNK1, MLH1, MLKL, MLLT10P1, MLLT11, MLLT6, MLST8, MLX, MLYCD, MMAB, MMACHC, MMGT1, MMP17, MMP19, MMS22L, MMUT, MN1, MOAP1, MOCOS, MOCS1, MOCS2, MOGS, MOK,
MON1A, MON1B, MORN2, MORN4, MPC1, MPG, MPHOSPH10, MPHOSPH9, MPI, MPP1, MPP3, MPP4, MPPE1, MPST, MPV17, MPV17L2, MR1, MRE11, MREG, MRFAP1, MRGBP, MRI1, MRM2, MRNIP, MRPL1,
MRPL10, MRPL11, MRPL12, MRPL15, MRPL16, MRPL17, MRPL19, MRPL21, MRPL23, MRPL27, MRPL3, MRPL30, MRPL32, MRPL34, MRPL37, MRPL38, MRPL39, MRPL4, MRPL41, MRPL42, MRPL43, MRPL46, MRPL47, MRPL48, MRPL49,
MRPL50, MRPL52, MRPL54, MRPL58, MRPL9, MRPS10, MRPS11, MRPS12, MRPS14, MRPS15, MRPS17, MRPS18C, MRPS2, MRPS21, MRPS23, MRPS25, MRPS26, MRPS31, MRPS7, MRPS9, MRRF, MRS2, MRTO4, MSH2, MSH3,
MSRA, MSRB1, MST1, MSX1, MT1E, MT2A, MTA3, MTERF2, MTFMT, MTFR2, MTG1, MTHFD2, MTHFD2L, MTHFR, MTHFS, MTHFSD, MTIF2, MTMR11, MTMR14, MTMR4, MTMR9LP, MTOR, MTRES1, MTRF1, MTRFR

Gene list: H3K79me2_fibroblast of dermis_hg19_1
